homologous chromosome pairing at meiosis
Sus scrofa, Gene Ontology annotations

The meiotic cell cycle process where side by side pairing and physical juxtaposition of homologous chromosomes is created during meiotic prophase. Homologous chromosome pairing begins when the chromosome arms begin to pair from the clustered telomeres and ends when synaptonemal complex or linear element assembly is complete.

Identifier: GO:0007129
Parent terms: is a chromosome organization involved in meiotic cell cycle; part of homologous chromosome segregation
Child terms with annotated genes: synaptonemal complex assembly (15); chiasma assembly (1)
Aspect: biological process
Evidence codes: IBA biological aspect of ancestor; IEA electronic annotation

Genes annotated directly: involved in, IBA (5):
MEI4, A0A5G2R093, MAJIN, KASH5, FANCD2

Genes annotated directly: involved in, IEA (7):
DMC1, F1RX69, FBXO47, MEIOB, MND1, SPATA22, SYCP1

Genes annotated directly: involved in, IBA; IEA (5):
- TERB1 (telomere repeat binding bouquet formation protein 1)
- C1H14orf39 (chromosome 1 C14orf39 homolog)
- IHO1 (interactor of HORMAD1 1)
- PSMC3IP (PSMC3 interacting protein)
- TERB2 (telomere repeat binding bouquet formation protein 2)

Further genes annotated to more specific terms (13):
BAG6, C1orf146, HORMAD1, HORMAD2, MEIOC, SHOC1, SYCE1, SYCE1L, SYCE2, SYCE3, TEX11, TEX12, TRIP13
